ABI3BP
Homo sapiens, miEAA, NPInter mature

microRNAs (10):
hsa-miR-15a-3p, hsa-miR-16-1-3p, hsa-miR-195-3p, hsa-miR-338-3p, hsa-miR-450b-3p, hsa-miR-487a-3p, hsa-miR-548u, hsa-miR-597-5p, hsa-miR-624-3p, hsa-miR-892a
